# STK39

Organism: Homo sapiens
Source: Harmonizome dataset PhosphoSitePlus Substrates of Kinases
Set type: kinase
Association: substrate-kinase associations from low-throughput or high-throughput phosphoproteomics data
Measurement: association by data aggregation

serine threonine kinase 39. This gene encodes a serine/threonine kinase that is thought to function in the cellular stress response pathway. The kinase is activated in response to hypotonic stress, leading to phosphorylation of several cation-chloride-coupled cotransporters. The catalytically active kinase specifically activates the p38 MAP kinase pathway, and its interaction with p38 decreases upon cellular stress, suggesting that this kinase may serve as an intermediate in the response to cellular stress. [provided by RefSeq, Jul 2008] (NCBI Entrez Gene Database, 27347)

Genes (9):
STK39, SLC4A4, SLC12A6, SLC12A5, SLC12A4, SLC12A2, SLC12A7, SLC12A3, SLC12A1

Link: http://www.ncbi.nlm.nih.gov/gene/27347
